# GSK650394

Organism: Homo sapiens
Source: Probes & Drugs

Targets (6):
- CAMKK1 (calcium/calmodulin dependent protein kinase kinase 1): biochemical pActivity 8.0
- AURKA (aurora kinase A): biochemical pActivity 6.53
- SGK1 (serum/glucocorticoid regulated kinase 1): inhibitor; biochemical pActivity 7.21; cellular pActivity 7.06
- CAMKK2 (calcium/calmodulin dependent protein kinase kinase 2): biochemical pActivity 8.31; cellular pActivity 8.64
- SGK3 (serum/glucocorticoid regulated kinase family member 3): cellular pActivity 6.5
- SGK2 (serum/glucocorticoid regulated kinase 2): inhibitor; biochemical pActivity 6.99; cellular pActivity 6.8
